GO term: pectate lyase activity
Species: Aspergillus nidulans FGSC A4
Database: Gene Ontology annotations
Description: Catalysis of the reaction: a pectate = a pectate + a pectate oligosaccharide with 4-(4-deoxy-alpha-D-galact-4-enuronosyl)-D-galacturonate end. This reaction is the eliminative cleavage of pectate to give oligosaccharides with 4-deoxy-alpha-D-gluc-4-enuronosyl groups at their non-reducing ends.
Identifier: GO:0030570
Parent terms: is a carbon-oxygen lyase activity, acting on polysaccharides
Aspect: molecular function
Evidence codes: IBA biological aspect of ancestor; IDA direct assay; IEA electronic annotation

Genes annotated directly (5):
- plyB: enables, IDA PMID:16844780; IDA PMID:2535502; IBA; IEA
- ANIA_02537 (putative pectate lyase): enables, IDA PMID:35802235; IEA
- plyH: enables, IDA PMID:16844780; IEA
- plyE: enables, IDA PMID:16844780; IEA
- plyA: enables, IDA PMID:16844780; IBA; IEA

Genes annotated directly: enables, IBA; IEA (5):
pelB, pelA, pelC, pelF, pelD

Genes annotated directly: enables, IEA (4):
- plyC (protein plyC)
- plyD
- plyF
- plyG
